PCLAF (Homo sapiens): relations recorded in MSigDB transcription factor motif sets

PCLAF has its expression controlled by E2F1; E2F4; GFI1; MYOG; RB1; TEF; TFDP1; TFDP2; ZBTB14.